Sh3bgrl
Mus musculus, miEAA, miRTarBase mature

microRNAs (9):
- mmu-miR-1192
- mmu-miR-495-3p
- mmu-miR-362-5p
- mmu-miR-1a-3p
- mmu-miR-3473c
- mmu-miR-17-5p
- mmu-miR-3105-3p
- mmu-miR-207
- mmu-miR-206-3p
